Gene set: LINC02056
Species: Homo sapiens
Database: Enrichr library lncHUB lncRNA Co-Expression
Set type: genes whose expression correlates most with the named gene across public RNA-seq samples
Resource: https://amp.pharm.mssm.edu/lnchub/

Genes (100):
AP1M1, ARHGAP22, ARL2, ARL2-SNX15, ARL3, ARMCX1, AXL, BABAM2, BEND6, BEX3, BNIP1, BRD3OS, C11orf68, CC2D2A, CCDC107, CCDC85B, CCDC89, CCL13, CCN5, CD248, CD99L2, CDKL3, CFAP300, CIMIP6, CLDN11,
COL6A1, DENND2A, DNAAF8, DNAL1, DPF3, DRAP1, DSEL, EID2B, EMP3, ENKUR, FAM120C, FAM133A, FAM180A, FAM219A, FAM229B, FBXO15, FGF5, FOLR2, GAS6, GET1, GSDME, HABP4, HRCT1, IFI27L2, KHDC1,
LAMP1, LARP6, LGALS1, LOXL1, LRRC23, MDP1, MED9, METRNL, NDUFAF2, NIM1K, NKAP, OR10A6, OR2M3, OR9G4, PKIG, PLPP7, POMT2, PPP1R3F, PRAF2, PTGFR, PTPRQ, PTX3, RAB28, RAB41, RTL8C,
RUSC2, SGCZ, SLC35F4, SMIM10, SPAG8, STOML1, STX2, STX8, TCTN1, TEX13A, TEX29, TFE3, TMEM225B, TMEM231, TMEM232, TMEM255B, TRPC1, TSR3, TTLL9, TWIST2, UBXN6, VASN, VCF2, ZHX3, ZNF287
